# linolenic acid

Organism: Homo sapiens
Source: DSigDB
Evidence: PubChem bioassay activity

Targets (17):
- POLK (DNA polymerase kappa): Potency 3.1623 uM; Potency 9.4662 uM; Potency 28.1838 uM
- VDR (vitamin D receptor): Potency 22.3872 uM; Potency 25.1189 uM
- PPARG (peroxisome proliferator activated receptor gamma): Potency 43.241 uM; Ratio Potency (uM) 48.5172 uM
- NFE2L2 (NFE2 like bZIP transcription factor 2): Potency 34.3762 uM; Potency 42.1632 uM; Ratio Potency (uM) 45.8415 uM
- NR3C1 (nuclear receptor subfamily 3 group C member 1)
- POLH (DNA polymerase eta): Potency 7.9433 uM; Potency 23.9341 uM
- MAPT (microtubule associated protein tau): Potency 28.1838 uM
- WRN (WRN RecQ like helicase): Potency 17.7828 uM
- ATG4B (autophagy related 4B cysteine peptidase): IC50_Mean 15.3 uM
- POLI (DNA polymerase iota): Potency 12.5893 uM; Potency 29.9349 uM
- ALOX15 (arachidonate 15-lipoxygenase): Potency 0.1259 uM
- ALDH1A1 (aldehyde dehydrogenase 1 family member A1): Potency 3.5481 uM; Potency 10.0 uM; Potency 22.3872 uM
- HSPB1 (heat shock protein family B (small) member 1): Ratio Potency (uM) 21.8751 uM
- KAT2A (lysine acetyltransferase 2A): Potency 10.0 uM
- EHMT2 (euchromatic histone lysine methyltransferase 2): Potency 17.7828 uM
- GLS (glutaminase): Potency 22.3872 uM
- CYP3A4 (cytochrome P450 family 3 subfamily A member 4): Potency 15.8489 uM
